microRNA set: guanyl ribonucleotide binding
Species: Mus musculus
Database: miEAA, miRPathDB GO Molecular function mature

microRNAs (1):
- mmu-miR-3093-5p
